Organism: Homo sapiens
Source: ChEA3, GTEx co-expression library
Content: the 300 genes whose expression follows the factor's most closely across GTEx samples

Co-expressed genes (300):
CUL5, RNF123, LBX1, USP38, RPUSD4, KPNA1, HJV, USP24, ZYG11B, ASB8, UBR3, FHL3, SIX4, DCAF6, KPNA4, STAC3, TMOD4, RYR1, KCNA7, KLHL41, CUL4A, PRKAR2A, NAA30, ZNF41, PGM1,
PROB1, ASB12, TRIM72, WWP1, DUSP13B, TRDN, CACNG6, USP13, PYGM, JPH1, FEM1A, KPNA3, RAPSN, ANKRD39, USO1, MYOZ1, PHTF2, KCNJ11, ENO3, COQ8A, AGL, CLIP1, POPDC3, E2F6, TTN,
RAD23A, JSRP1, PCBD2, UBE3A, ANKRD23, ADSL, SYPL2, RPP14, TMEM38A, ECPAS, PRKAB2, ASB16, NAA50, NT5C1A, MYO18A, SCN4A, LINC01372, ART1, PRKCQ, HECTD1, UTP11, CKM, UBE2G1, ASB5, SIX1,
HIF1AN, CHRNB1, LRRC2, IDI2, MRLN, CASQ1, CAND2, MAFA, MYL1, MAPK12, ILRUN, CUTC, LMOD3, OBSCN, PLAA, CACNA1S, BCL2L13, MYPN, BRF2, TADA2B, MYOT, KANSL2, ASB2, OPTN, FASTKD5,
GNPAT, CHRNA10, TXLNB, SLC29A2, CACNG1, EGLN1, KEAP1, MAVS, NEU3, MYBPC1, HEXIM2, LINGO4, TNNT1, VWA8, TNNI2, CAVIN4, AMPD1, TTC33, UCP3, KCMF1, ITIH6, MYBPC2, RAF1, KLHL34, CMYA5,
KLHL40, SYNC, OSBPL11, CCDC43, RPS6KA3, PRECSIT, KLHL38, L2HGDH, SPTB, SMTNL2, SRRD, SNORA31B, DUSP29, SAR1B, AIMP2, PRKAG3, CDNF, TNNC2, TMEM233, TRIM54, PLCD4, RASA4B, PHKA1, TCEA3, ZNF106,
PYGO1, RGS9BP, TAF12-DT, ABRAXAS2, C10orf71, PHKB, ASB14, LRRC47, BTBD1, MYL11, NOP9, NEDD4, ATP1B4, PHYH, TMEM11, TPM3, LRRC30, CAV3, SPPL2A, ATP2A1, CAP2, TNNI1, TBX15, TRIM52-AS1, PHKG1,
PFKFB1, TNNT3, STBD1, MEMO1, RPL3L, EYA4, POPDC1-AS1, YIPF7, PREP, MACROD1, RAB12, ANO5, AFG3L2, PTCD1, KBTBD12, BEST3, SLC16A10, SH3BGR, ATOSA, RWDD2B, DNASE1L1, NARS2, ACTA1, CYB5R1, ZSCAN21,
PPM1A, QRSL1, MYF5, MYF6, PITX2, CSDE1, UBE2D4, ADCY9, ALPK3, ATE1, SMTNL1, ATF1, NEB, ENDOG, RASA4, IP6K3, ACVR2B-AS1, KBTBD4, PPP6C, GCFC2, SLC25A46, DDX59, NFE2L1, NRDE2, PGPEP1L,
CLTCL1, FLII, PPM1B, GOLGA4, CDC37L1, PITX3, CAPN3, ASB10, CIROZ, KLHL27, CNOT4, FXR1, NFATC3, CNBP, MYADML2, C5orf22, PCNT, RTN2, FAM185A, ADSS1, MSS51, RPP25L, HYAL4, MYO18B, CAB39,
NRAP, EXOC8, NRIP1, ARIH2, MIOS, FYCO1, LRRC66, TMEM38B, UBE3C, SNORD116-12, P2RX6, PPP1R3A, CLCN1, KLHL30, GTPBP8, FAN1, KLHL33, XIRP2, MCPH1, DNAJC24, DTWD2, PSMC1, APOBEC2, PDCD2L, HOXC10,
POLR3E, BIN1, PDLIM3, EPM2A, PDE4DIP, PFKM, RNFT1-DT, NIPSNAP2, ZNF784, RAI1-AS1, SLC36A2, TRIM32, CACNA2D1, WHAMM, ZNF778, RORC, STRN3, GFM1, SLN, MCU, MNAT1, ATG4A, LINC02541, MMAA, EEPD1

Transcription factor: USF3 (upstream transcription factor family member 3)
